short mandibular coronoid process
Mus musculus, Mouse Genome Informatics, Mammalian Phenotype annotations of single-gene genotypes

length reduction or truncation of the thin, flattened, triangular eminence that arises from the upper surface of the mandibular ramus (perpendicular portion)

Identifier: MP:0030284
Synonyms: decreased mandibular coronoid process length; reduced mandibular coronoid process length; short coronoid process of the mandible; short mandible coronoid process; truncated mandible coronoid process; truncated mandibular coronoid process
Parent terms: is a small mandibular coronoid process

Genes whose perturbation gives this phenotype (3):
- Br (brachyrrhine): Br/Br<+> PMID:8379293
- Ednra (endothelin receptor type A): Ednra<tm6(Edn1)Hku>/Ednra<+> PMID:19017795
- Ptch1 (patched 1): Ptch1<dl>/Ptch1<dl> PMID:23897749
